# AZARIBINE CTD 00003341

Organism: Homo sapiens
Source: Enrichr library DSigDB
Set type: genes related to a drug: targets, kinase assay hits, perturbation signatures and literature links
Resource: http://tanlab.ucdenver.edu/DSigDB/DSigDBv1.0/

Genes (13):
AR ESR1 JAK2 MDM2 MDM4 NR1H4 PPARD PPARG SMN1 SMN2 STAT1 TDP1 UMPS
